Organism: Candida albicans SC5314
Source: Gene Ontology annotations
Aspect: cellular component
Evidence codes: IEA electronic annotation

Genes annotated directly (2):
- CAALFM_C304690CA (uncharacterized protein): part of, IEA
- CHL4 (Chl4p): part of, IEA

GO term: Mis6-Sim4 complex
A protein complex that forms part of the inner kinetochore, which is involved in the loading of the centromeric histone h3 variant CENP-A onto centromeres and in centromere specific heterochromatin formation. The complex contains about 12 proteins, of which two are known as Mis6 and Sim4 in S. pombe and CENP-I and CENP-H in human.
Identifier: GO:0031511
Synonyms: Mis6-Mal2-Sim4 centromere complex; Sim4 complex
Parent terms: is a protein-containing complex; part of inner kinetochore
